microRNA set: GO0004553 hydrolase activity hydrolyzing o glycosyl compounds
Species: Mus musculus
Database: miEAA, miRWalk GO mature

microRNAs (10):
- mmu-let-7b-5p
- mmu-miR-149-5p
- mmu-miR-181a-5p
- mmu-miR-223-3p
- mmu-miR-15a-5p
- mmu-miR-26a-5p
- mmu-miR-19b-3p
- mmu-miR-9-5p
- mmu-miR-758-3p
- mmu-miR-340-5p
